GO term: laminin-311 trimer
Species: Sus scrofa
Database: Gene Ontology annotations
Description: A laminin complex composed of alpha3, beta1 and gamma1 polypeptide chains.
Identifier: GO:0005611
Synonyms: laminin-311 complex; laminin-6 complex; laminin-6A complex
Parent terms: is a laminin trimer
Aspect: cellular component
Evidence codes: IEA electronic annotation

Genes annotated directly (3):
- LAMA3 (laminin subunit alpha 3): part of, IEA
- LAMB1 (laminin subunit beta 1): part of, IEA
- LAMC1 (laminin subunit gamma 1): part of, IEA
